male germ-line stem cell asymmetric division
Gallus gallus, Gene Ontology annotations

The self-renewing division of a germline stem cell in the male gonad, to produce a daughter stem cell and a daughter germ cell, which will divide to form the male gametes.

Identifier: GO:0048133
Synonyms: male germ-line stem cell renewal
Parent terms: is a germline stem cell asymmetric division; part of spermatogenesis
Aspect: biological process
Evidence codes: IEA electronic annotation

Genes annotated directly (1):
- STRA8 (stimulated by retinoic acid 8): involved in, IEA
